Organism: Bos taurus
Source: Gene Ontology annotations
Aspect: biological process
Evidence codes: IBA biological aspect of ancestor; IEA electronic annotation

Genes annotated directly (1):
- CCK (cholecystokinin): involved in, IEA; IBA

Genes annotated directly: involved in, IEA (6):
- LRCOL1 (leucine rich colipase like 1)
- CYP39A1 (cytochrome P450 family 39 subfamily A member 1)
- CLPS (colipase)
- UCN3 (urocortin 3)
- CLPSL2 (colipase like 2)
- UCN2 (urocortin 2)

Further genes annotated to more specific terms (36):
- LDLR (low density lipoprotein receptor)
- HSPB1 (heat shock protein family B (small) member 1)
- NPPC (natriuretic peptide C)
- SLC26A7 (solute carrier family 26 member 7)
- STRAP (serine/threonine kinase receptor associated protein)
- HEPH (hephaestin)
- TMPRSS15 (transmembrane serine protease 15)
- CEL (carboxyl ester lipase)
- TFF1 (trefoil factor 1)
- CD36 (CD36 molecule (CD36 blood group))
- HRH2 (histamine receptor H2)
- SLC4A9 (solute carrier family 4 member 9)
- CHRM1 (cholinergic receptor muscarinic 1)
- TFF3 (trefoil factor 3)
- LEP (leptin)
- PLS1 (plastin 1)
- LIMA1 (LIM domain and actin binding 1)
- IL10RA (interleukin 10 receptor subunit alpha)
- TLR9 (toll like receptor 9)
- CHRM5 (cholinergic receptor muscarinic 5)
- CHRM3 (cholinergic receptor muscarinic 3)
- F11R (F11 receptor)
- ASAH2 (N-acylsphingosine amidohydrolase 2)
- ENPP7 (ectonucleotide pyrophosphatase/phosphodiesterase 7)
- NEUROG1 (neurogenin 1)
- NOD2 (nucleotide binding oligomerization domain containing 2)
- VSIG1 (V-set and immunoglobulin domain containing 1)
- INAVA (innate immunity activator)
- TIFAB (TIFA inhibitor)
- IL17A (interleukin 17A)
- TFF2 (trefoil factor 2)
- HTR4 (5-hydroxytryptamine receptor 4)
- PBLD (phenazine biosynthesis like protein domain containing)
- KCNQ1 (potassium voltage-gated channel subfamily Q member 1)
- A0AAF6YHR7
- KCNMA1 (potassium calcium-activated channel subfamily M alpha 1)

GO term: digestion
The whole of the physical, chemical, and biochemical processes carried out by multicellular organisms to break down ingested nutrients into components that may be easily absorbed and directed into metabolism.
Identifier: GO:0007586
Parent terms: is a multicellular organismal process
Child terms with annotated genes: digestive system process (33); lipid digestion (5); protein digestion (1)
